Disease: Ectodermal dysplasia, hypohidrotic, with immune deficiency
Species: Homo sapiens
Database: DisGeNET, all sources
UMLS: C1846006
Class: Disease or Syndrome

Score 0.3 or more (2):
IKBKG, NFKBIA

Score below 0.1, mostly text-mined (8):
- CD40 (CD40 molecule)
- CYBB (cytochrome b-245 beta chain)
- EDA (ectodysplasin A)
- NFKB1 (nuclear factor kappa B subunit 1)
- ARHGEF7 (Rho guanine nucleotide exchange factor 7)
- ASCC1 (activating signal cointegrator 1 complex subunit 1)
- NCF1 (neutrophil cytosolic factor 1)
- H3P40 (H3 histone pseudogene 40)
